Organism: Rattus norvegicus
Source: miEAA, miRTarBase mature

microRNAs (1):
rno-miR-542-3p

microRNA set: Syk
